Bruch's membrane
Danio rerio, ZFIN single-gene phenotypes, by affected structure or process

Acellular anatomical structure that is the innermost layer of the optic choroid.

Identifier: ZFA:0005562
Synonyms: vitreous lamina
Parent terms: is a anatomical entity; is a acellular anatomical structure; part of optic choroid
Aspect: zebrafish anatomy

Genes whose perturbation gives this phenotype (3):
- sec13 (SEC13 homolog, nuclear pore and COPII coat complex component): (aplastic) WT + MO2-sec13 ZDB-PUB-130408-14
- abcc6a (ATP binding cassette subfamily C member 6a): (increased thickness) abcc6a<zf3475/zf3475> (AB) ZDB-PUB-210103-1
- cpt1aa (carnitine palmitoyltransferase 1Aa (liver)): (increased accumulation Bruch's membrane lipid droplet) AB + MO1-cpt1aa ZDB-PUB-230505-43
